# Zbtb24 (zinc finger and BTB domain containing 24)

Organism: Mus musculus
Source: DoRothEA, low-confidence levels D and E
Confidence scale: A (highest, curated) to E (lowest, predicted from motifs or co-expression)

Confidence E, positive mode of regulation (628):
Qtrt2, Aqr, Asb7, Gtf2h1, Zfp729b, Supv3l1, Zfp629, Rad50, Rpp14, Gnptab, Smc3, Opa1, Tyw1, Hnrnpul2, Uggt1, Vma12, Cct6a, Ylpm1, Mfn1, Hectd1, Psmd12, Rprd1b, Trim35, Mars2, Nudt21,
Prdm4, Prmt6, Cul4a, Edem1, Lrrc58, Hs2st1, Wdr3, Ankrd49, Rad54l2, Dclre1b, Wdr77, Fbxo21, Tmx1, Atxn1l, Srp72, Slc30a5, Mcm3ap, Smcr8, Sike1, Ppat, Pdik1l, Shq1, Zfp65, Plaa, Alg11,
Dhx15, Cpt2, Zbtb39, Lyrm2, Lrr1, Dtd2, Clpx, Abt1, Sash3, Taf4b, Ppp6c, Utp20, Ints10, Tsnax, Sdad1, Med14, Dhx36, Taf2, Nras, Gtf3c3, Snx4, Zfp770, Dnttip2, Sptlc1, Tor1a,
Tfam, Asb8, Hdac2, Tada1, Zfp317, Apex1, Vcpip1, Nup205, Faf2, Aggf1, Ddx18, Gtf3c4, Stard7, Zfp180, Nup160, Zfp748, Esco1, Exoc8, Mak16, Anxa7, Trappc13, Snrnp40, Eif5, Pole3, Xrn2,
Guf1, Rbm8a2, Api5, Alkbh8, Actl6a, Hipk1, Fbxw2, Usp8, Polr2b, Slc71a2, Styx, Nol9, D17H6S53E, Ripk1, Zfp78, Gosr1, Ss18, Psmc2, Gtf2h2, Plpp6, Usp24, Wdr35, Pyroxd1, Ccdc43, Umps,
Rars2, Rrp15, Gle1, Usp14, Tsr1, Rmp24, Proser1, Sf3a3, Ccdc47, Ubxn4, Trmt10c, Larp7, Setd6, Zbtb35, Ddx50, Ap3m1, Tmem192, Rpa1, Uhmk1, Utp23, Wdr82, Atp6v0a2, Pspc1, Abraxas2, Zfy2,
Triap1, Nup50l, Nsmaf, Pigbos1, Tmem9b, Utp14b, Paxip1, Zfp458, Sft2d2, Dhx33, Ddx54, Slc11a2, Kifbp, Xrcc5, Ift54, Topbp1, Dcaf4, Wapl, Champ1, Pphln1, Top2b, Rrn3, Relch, Plrg1, Mtor,
Llph, Trappc10, Fktn, Orc5, Washc5, Nln, Obi1, Prmt3, Rbbp7, Rfwd3, Ap1g1, Rmp64, Tbp, Aimp1, Rab22a, Slc39a9, Pex11b, Nfatc3, Pop1, Dbr1, Lsg1, Zscan29, Ints12, Mccc2, Rfx5,
Trim33, Wdr20, Adat1, Sppl2a, Ndc1, D5Ertd579e, Mocs3, Kctd18, Usp10, Mtpap, Usp33, Zfp287, BC004004, Enox2, Zfp763, Socs6, Psmd5, Znhit6, Ints14, Setd1b, Nudcd2, Nop9, Uevld, Pwp1, Cstf2,
Sec63, Tmtc4, Mbd4, Airim, Lcmt2, Chd8, Brpf1, Dync1li1, Kbtbd4, Brap, Lmbrd2, Xpo4, Tmem248, Taf5l, Tyw5, Seh1l, Osbpl11, Mbtps2, Neu3, Fbxo38, Psmc1, Nars1, Pcgf6, Ddx42, Dhx57,
Gfm1, Dimt1, Zfp800, Irak4, Gspt2, Ppp4r3b, Dazap2, Suz12, Cse1l, Cog2, Mphosph10, Slc7a6, Tgs1, Dnajb14, Ramac, Rbbp4, Sar1b, Rabl3, Dlat, Ccdc71, Clp1, Fastkd2, Polr2d, Nup93, Armc8,
Pfas, Jkampl, Kpna1, Dnajc16, Scyl3, Larp1, Slc25a24, Zfp956, Gorab, Otud6b, Ythdf2, Zfy1, Eef2kmt, Ttpal, Ltv1, Ublcp1, Ltn1, Zfp398, Nup54, Rnf6, Ino80, Ate1, Noc3l, Eprs1, Zfp712,
Zfp3, Nifk, Lrpprc, Heatr1, Gpn1, Prkaa1, Eif3a, Ralgapb, Nup43, Ncbp2, Zfp759, Shld2, Nom1, Rpusd4, Trmt6, Sco1, Trip12, Stam, Klhl20, Coil, Nip7, Tfip11, Txndc9, Utp25, Chuk,
BC025920, Ints5, Sin3a, Usp3, Jkamp, Ddx20, Guk1, Krr1, Pikfyve, Coa7, Tpr, Mblac2, Tbccd1, Zfp324, Lrrc40, Toe1, Pno1, Mrm2, Mon1b, Cpsf3, Zfp507, Rev3l, Rnf139, Sfpq, Pik3r4,
Apc, Pdcd2, Exo5, Ccnj, Ercc4, Ubp1, Rsph4a, Gtpbp10, Nup214, Naa20, Eif1ad, Vta1, Vps4b, Usp1, Zscan25, Gtf2h3, Rbm12, Frs2, Snip1, Vps26a, Dnajc14, Bms1, Sec23ip, Tubgcp5, Mier3,
Fastkd3, Gtf3c2, Nkapd1, Zbtb2, Vps26c, Chmp7, Cstf1, Utp15, Akap8, Prkar2a, Nanp, Kansl2, Parn, Pcyt1a, Nup50, Rrp1b, Slc67a2, Mtif2, Zfp729a, Atxn7l3b, Zfp689, Sgpp1, Commd2, Rmdn3, Ap5m1,
Lins1, Wrn, Mapkapk5, Ccnc, Pik3c3, Zfp459, Ddx28, Bnip2, Wdr20rt, Thap12, Afg3l2, Eaf1, Ubiad1, Psen1, Tmem209, Riox1, Dhx8, Slc25a46, Wdr43, Ranbp6, Mettl14, Edrf1, Rbm8a, Tsen2, Unc50,
Arfgef2, Mtf1, Mtrr, Nol11, Nup155, Utp3, Senp1, Nup133, Pigw, Rtf1, Adnp, Hspa14, Masp2, Dnajc24, Golga5, Atr, Med26, Tgfbrap1, Polr3f, 1110059G10Rik, Fam76a, Rspry1, Ap4e1, Sacm1l, Slc25a17,
Mief1, Alkbh2, Ssrp1, Cpne3, Ctr9, G3bp1, Cul3, Ubr7, Srfbp1, Nif3l1, Tm9sf2, 1600012H06Rik, Dkc1, Selenoi, Aste1, Tssk4, Rpl7l1, Rnf4, Zbtb6, Grpel2, Agfg1, Pigm, Mis18bp1, Cnot11, Syncrip,
Tyw2, Ppp1r8, Polr3c, Slfn5, Atrn, Atmin, Efcab14, Cog3, Mettl8, Bag5, Pggt1b, Haus6, Tigar, Qrsl1, Mios, Dis3, BC048403, Ciao1, Slc30a6, Gpatch11, Abhd13, Trappc11, Gcc1, Alg5, Rpusd2,
Setdb1, Map10, Thumpd3, Tbl2, Tbcel, Supt16, Ggnbp2, Lancl1, Smarce1, Clint1, Kras, 3110001I22Rik, Cdc23, Rnft1, Qrich1, Btf3l4, Twnk, Mob1a, Nucleolin, Gorasp2, Tfb2m, Ireb2, Npat, Pank3, Cbll1,
Utp14a, Trappc8, Mtmr6, Wdr12, Esf1, Tbk1, Med1, Rreb1, Gpn2, Wdr36, Exosc2, Rad1, Cul5, Polr1b, Kpna3, Actr8, Zfp94, Zscan12, Rest, Tmem87a, Gtf2e1, Mcph1, Nup107, Haus2, Tada2b,
Smu1, Ncoa4, Rmc1, Dpp8, Ufl1, Trmt5, Prpf40a, Scaf8, Nfx1, Ipo9, Pom121, Terf2, Impact, Cep76, Rtcb, Baz1b, Exosc9, Mr1, Snrnp200, Vps33a, Slc26a2, Mcm9, Arel1, Mettl16, Ogfod1,
Lancl2, Tubgcp3, Fbxo4, Crnkl1, Chd9, Dctn5, Ccdc25, Pitpna, Tigd2, Usp16, 6030458C11Rik, Riok2, Nsun2, Ddx52, Urb2, Brcc3, Sp3, Fen1, Pes1, Phax, Saal1, Trmo, Rars1, Spdl1, Ddx1,
Nbn, Palb2, Itpripl2, Mrps30, Wdr74, Zdhhc24, Gsk3b, Prkdc, Tm9sf1, Dhx9, Dhx29, Rrs1, Zik1, Sprtn, Nufip1, Trim24, Rnf141, Fubp3, Wdhd1, Cenpl, Tasor2, Pde12, Cdc40, Ice1, M6pr,
Prpf4, Tsn, Rtl6
